McCune-Albright Syndrome
Homo sapiens, DisGeNET, all sources

UMLS: C0242292
Class: Disease or Syndrome

Score 0.3 or more (1):
- GNAS (GNAS complex locus)

Score below 0.1, mostly text-mined (44):
GH1, MAS1, COASY, MEN1, FGF23, POMC, LINC01672, ADCY1, ADRA1A, ADRA2B, AFP, AMY1A, AMY1B, AMY1C, APRT, BRS3, CGA, CFD, EDNRA, GBP1, GHR, GPR42, HRAS, IGF1, IL6,
KRAS, MFAP1, NR3C2, NT5E, ENPP1, CFP, PITX2, PRKAR1A, SLC34A1, SSTR4, TSHR, SUCLG1, AIP, LPAR2, POSTN, CXCR6, MEMO1, RNF216, ACKR3
